C-fiber
Mus musculus, Gene Ontology annotations

The axon of a dorsal root ganglion cell that are responsive to pain and temperature. C-fibers are small in diameter (0.2-1.5 um) and unmyelinated.

Identifier: GO:0044299
Synonyms: C-fibre
Parent terms: is a axon
Aspect: cellular component
Evidence codes: IDA direct assay; IEA electronic annotation; ISO sequence orthology

Genes annotated directly (5):
- Ccl2 (C-C motif chemokine ligand 2): located in, ISO; IEA
- Il10ra (interleukin 10 receptor, alpha): located in, ISO
- Prph (peripherin): located in, IDA (part of neuron) PMID:16029194
- Scn10a (sodium channel, voltage-gated, type X, alpha): located in, IDA (part of neuron) PMID:16029194; IEA
- Scn11a (sodium channel, voltage-gated, type XI, alpha): located in, IDA (part of neuron) PMID:16029194; IEA
